Set: mantle zone of p2ZL
Species: Mus musculus (genes given as human orthologs)
Database: Harmonizome dataset Allen Brain Atlas Adult Mouse Brain Tissue Gene Expression Profiles
Set type: tissue
Association: gene-tissue associations by differential expression of gene across tissues
Measurement: gene expression by in situ hybridization

High expression (156):
THEMIS, LAMP2, TBC1D14, PCDHA1, LCN8, OXNAD1, PCDH9, IQCK, HYCC2, GJC1, OAS2, PPARD, FHDC1, VSIG8, TIPRL, CRYBB3, HSD17B1, TFCP2L1, GLIPR2, TRDMT1, ADCY10, MYO5A, LIG4, ABHD12B, PCDHB3,
ADGRF5, AKR1C4, BMPER, WFDC5, PTPN7, HTRA4, FRAS1, TLN2, FBXO48, PEAK1, TMEM139, SPTLC2, SYT9, TNNT1, ARHGAP6, RHOU, SOCS6, EVA1B, SH3D19, CRYBG1, ADARB2, TM7SF2, TECTA, FAM161A, MYH13,
FIGN, FRMPD2, EXTL3, SERPINB2, SLC35E2B, FRYL, CCDC60, QRFPR, CDC25C, TP63, KHDC4, SECISBP2L, LRTM2, RPL27, VANGL1, ANKMY1, RAB3C, ADAMTS15, TPGS2, RAB37, SAMD5, XYLT2, HAS2, LEF1, EML3,
GDF11, GABBR2, ZNF143, IL9R, IFI35, ANKLE1, KCNC2, DNAAF19, CNKSR1, CORO2A, FLNB, USP44, SHD, RAMP3, GSS, ERO1B, ANKRD22, GDPD5, F2R, PLEKHA8, LSM12, AMOTL1, GALNT5, IAH1, SLC25A37,
PTK6, ZSCAN21, DCSTAMP, PAXX, GPR12, ENTREP1, CAMK1D, ALX4, MMP20, HDAC9, LANCL3, IYD, SENP8, PLEKHG1, PTPN3, ADAMTS19, AKR1E2, MRPS9, HCRT, FGF16, MEIOB, GBE1, ADARB1, AFAP1, SACK1E,
PTPN4, CDC6, ABHD16B, SLC15A5, CCDC136, CACNB2, IRF6, DPT, SCUBE2, MB21D2, FANCL, ANAPC7, PPP2R5D, FAM20C, TH, GPR82, FABP1, CAPRIN2, ZNF804A, SLC25A41, YBEY, NRL, MRPL57, AGFG1, SQSTM1,
SLC22A15, ATAD5, KLK10, IRAG1, TAB3, CDYL

Low expression (138):
OR10S1 COMMD2 NUFIP1 KRT32 HSD3B1 PLSCR1 PPP1R3B UPK1B DUOXA2 ACSM4 LEP TLR8 OR6B1 MCEMP1 TNFRSF11B GLOD5 TSR3 TMEM181 FOXS1 C2CD4A ADAM11 OR56A4 PKD1L3 SLC6A14 GBP6
SNX4 RPL12 ZFP82 LRIT1 CFAP65 TMBIM4 GATA4 MKRN2OS C8orf58 LYZL4 ADORA2A RABL3 LEO1 MOB3A CHIA FAM217A CIMAP1C KLF11 PLA2G2D A1CF EXPH5 CLN8 SOX5 SEPTIN12 TATDN3
STMND1 SPX SLC25A24 XTBD1 MMP19 IFNK TMIGD1 LOC100129520 PARP9 LAYN LRRC14B GTSF1L GPHB5 MRGPRX2 FBXO5 C11orf65 RAB34 CYP4F2 KDM8 KRT40 LY6G5C OCSTAMP GRXCR2 BOLA1 CD96
FSIP1 PIN1 DTD2 SLC9A9 RSAD2 MORC4 PGGT1B SPACA9 FDXACB1 PGR HYAL4 H3C15 C1orf115 PTPRU ANKEF1 WDR27 CXCR2 ANKDD1B TAS2R40 CD7 RRAS APLF COX16 RPA3 DTNA
RBIS TMEM231 FIGNL1 IGBP1 TTC38 AVPR2 GPX7 OCM PSMD12 WFIKKN1 KDM2B THBD GARIN5A HYKK PRSS38 NUDCD2 SFRP1 RUBCNL MSL1 SLC60A2 CA1 PLA1A P2RX2 FBXO47 LRRC73
HEATR6 F10 LYSET CFAP206 DET1 FAM90A1 DENND3 TNFSF8 CCDC73 EPB41L1 RYR2 GCNT2 TMEM217
